microRNA set: AC003665.1
Species: Homo sapiens
Database: miEAA, NPInter mature

microRNAs (1):
- hsa-miR-106a-3p
